Transcription factor: ZNF217 (zinc finger protein 217)
Species: Homo sapiens
Database: ChEA3 tissue library, lymphatic
Content: genes co-expressed with the factor in samples of this tissue

Co-expressed genes (300):
NCOA2, HUWE1, PATJ, UBXN2B, SPICE1, NIPAL3, PTBP3, ZNF350, SLC5A3, SBNO1, TUT7, MAML2, TMEM41A, NEK4, YWHAZ, IREB2, HELZ, KDM5B, LATS1, KMT2C, NECTIN4, GDAP2, XRN1, CNOT1, EMSY,
FRS2, SCAPER, CSPP1, PARD6B, ZNF91, NCOA3, ZNF460, USP37, UPK3B, SLC11A2, AQR, PRR14L, SHPRH, CLDN4, CASP2, ITGB6, TPM3P9, FAM47E, RBM12, ZNF93, VPS4B, XIAP, TRAPPC11, RFX7, NF1,
TAMM41, SLC30A2, ARID2, ERMP1, ZNF292, ATAD2B, RP11-184J23.2, PHIP, ACP6, DCLRE1C, AC013264.1, ZKSCAN8, RP11-255H23.2, SKP2, KLHL28, EXPH5, TAPBP, ZNF615, CRLF3, USF3, CHD6, ESRP1, BCOR, RP11-254B13.4, GRHL1,
ELF5, TMPRSS3, SSR1, TRIM33, ASB7, ZNF33A, AC008072.1, EYA3, SUCLG2P4, TMEM39A, TPP2, STK17B, IL2RG, PRUNE1, DUSP18, UBE3B, NIPAL1, SLFN12L, OLR1, ZNF66, GPR174, GMCL1, ADAM10, SLC2A1, RNF34,
DDHD1, RNF4, ZNF486, HCAR1, USP38, ZNF597, CHD2, CRYBG2, PLEKHM3, HIF1AN, MTRNR2L12, VPS13B, ZNF81, ALG11, ATF7IP, NSUN4, ZNF430, NUP153, SYNRG, FAM169A, DCUN1D1, POGK, RAPGEF6, SGPL1, BRD10,
ZNF687, ZNF652, MTPAP, RAB3IP, SNX31, CBLB, GADL1, GIT2, MBNL3, CYP24A1, NPAT, HCFC1, PPP1R14C, KDM5A, CORO2A, VGLL1, THOC2, C5orf22, ZBED6, NFXL1, SCIN, FYTTD1, PIK3C3, FUT8, FXYD3,
AC092881.1, SUSD6, AK3P5, HPS3, ALMS1, MOB3A, SPINT1, SIN3A, SLC52A3, GOLGB1, VTI1A, TRAF6, KAT7, HMGB1P16, UPK1B, LRRTM4, PRDM7, RPL31P20, PSEN1, ZNF613, EGLN3, EFCAB14, DNMT3B, RP4-591B8.3, CBLL1,
SLC28A3, NHLRC2, LIG3, PIGM, SLC37A1, DENND4C, NEBL, C7orf33, C1GALT1, TDP1, PHC3, ZNF407, CREB3L2, RIMOC1, FAM120B, UCP2, PTER, SACM1L, ZNF585B, CRYBB2P1, DDI2, SRCAP, ZNF507, SLC35D1, ITCH,
ATP5PDP4, WDR20, GRHL3, GVINP1, DLGAP1, TBL1XR1, GALNT3, PBRM1, SFMBT1, CCDC91, RP11-449H3.3, SCYL3, SDAD1, IL1RAP, BLOC1S5-TXNDC5, RBL1, BRAF, SPECC1, SAMD12, RP11-5N19.3, ZNF100, ASB8, AC002075.3, ZNF585A, POLR3B,
TADA1, RUNX2, TAF3, DNAJC16, BICDL2, TFAP2C, ANKRD12, PAK2, ZNF451, ECD, RPS2P44, TRGV7, MED13, TLR1, MED1, ADAM12, GCNT7, AC024067.1, PLS1, CEP97, EBLN2, TMEM229B, DDX6, MAML1, ZNF654,
COG2, NIPBL, XYLT1, ZNF737, MARVELD3, KMT2E, TDRD1, STK26, ZNF134, SENP1, PDS5B, TMEM184C, PARP11, SIKE1, CLASP1, PORCN, SPIN3, CLEC16A, ELF4, RP11-526D8.11, PHF3, AFF1, ARID4B, MMS22L, VCPIP1,
PTPN4, ZNF253, PATE4, MACC1, SAP130, AC091492.2, SLA, PIK3CD, TTLL5, REV3L, RP11-30B1.1, HIVEP1, DOCK2, FRK, MSANTD4, PRRC2C, TEC, ZNF726, PRLR, CD24, MYCL, EPCAM, QTMAN, ZNF675, EPG5
